Organism: Mus musculus
Source: miEAA, GO Annotations indirect mature

microRNAs (1):
mmu-miR-1894-5p

microRNA set: positive regulation of thyroid hormone generation (GO:2000611)
